Organism: Homo sapiens
Source: Harmonizome dataset HMDB Metabolites of Enzymes
Set type: metabolite
Association: protein-metabolite associations by manual literature curation
Measurement: association by literature curation

Genes (34):
APOA1 APOA4 APOA5 APOB APOC3 APOE CD36 CEL CES1 CETP CPT1A CPT1B CPT2 DGAT1 DGAT2 LIPA LIPC LIPE LIPF LIPG LPL MGLL MOGAT1 MOGAT2 MOGAT3
MTTP P4HB PLB1 PNLIP PNLIPRP1 PNLIPRP2 PNPLA3 PNPLA4 SLC27A1

Set: TG(18:1(11Z)/20:2n6/22:6(4Z,7Z,10Z,13Z,16Z,19Z))
Link: http://www.hmdb.ca/metabolites/HMDB49448
